GO term: response to lipopolysaccharide
Species: Gallus gallus
Database: Gene Ontology annotations
Description: Any process that results in a change in state or activity of an organism (in terms of movement, secretion, enzyme production, gene expression, etc.) as a result of a lipopolysaccharide stimulus; lipopolysaccharide is a major component of the cell wall of gram-negative bacteria.
Identifier: GO:0032496
Synonyms: response to LPS
Parent terms: is a response to molecule of bacterial origin; is a response to lipid; is a response to oxygen-containing compound
Child terms with annotated genes: detection of lipopolysaccharide (4); cellular response to lipopolysaccharide (54)
Aspect: biological process
Evidence codes: IBA biological aspect of ancestor; IEA electronic annotation; IEP expression pattern; ISS sequence or structural similarity; TAS traceable author statement

Genes annotated directly (7):
- NOS2 (nitric oxide synthase 2): involved in, IBA; IEA
- EXFABP (extracellular fatty acid-binding protein): involved in, IEP PMID:10777107; IEP PMID:12479589; IEP (occurs in liver; occurs in chondrocyte) PMID:12891703; IEP PMID:15455366; 2 more
- MT4 (metallothionein 4): involved in, ISS
- NOS1 (nitric oxide synthase 1): involved in, IBA
- TF (transferrin (ovotransferrin)): involved in, IEP PMID:10777107
- S100A14 (S100 calcium binding protein A14): involved in, IBA
- HMGB2 (high mobility group box 2): involved in, ISS; IEA

Genes annotated directly: involved in, IEA (23):
NQO1, E2F1, CEBPB, FBXO3, RAC1, FOXP1, SRR, NFKBIZ, BIRC8, MAPKAPK2, GCH1, NOCT, RPS6KA3, ADAM17, TNFRSF11A, MAPKAPK3, TIRAP, HNRNPA0, TAB2, IL12A, TRIB1, SMAD6, FER

Further genes annotated to more specific terms (53):
A0A8V0X7S8, ABCA1, ACOD1, ACOD1L, ADAM9, AKAP8, ANKRD1, ARID5A, CACTIN, CASP7, CD14, CD180, CD200, CDC73, CHMP5, CTR9, CXCL13, CXCL13L3, DAB2IP, GFI1, IL10, IL18, IL1B, IL8L1, IL8L2,
IRAK2, JAK2, LOC419276, LY96, NFKB1, NFKBIB, NR1D1, NR1H3, NR4A1, PAF1, PCASP1, PDCD4, PPM1E, PTAFR, RARA, RELA, SBNO2, SCARB1, SHPK, STAP1, TLR4, TNFAIP3, TNIP1, TNIP2, TNIP3,
TRAF6, VIM, ZC3H12A
